ventral mesenchyme
Danio rerio, ZFIN single-gene phenotypes, by affected structure or process

Identifier: ZFA:0000164
Parent terms: is a mesenchyme
Aspect: zebrafish anatomy

Genes whose perturbation gives this phenotype (3):
- dzip1 (DAZ interacting zinc finger protein 1): (physical object quality) dzip1<fo10a/fo10a> ZDB-PUB-100223-30
- foxa3 (forkhead box A3): (distended) WT + MO1-foxa3 ZDB-PUB-051221-5
- smo (smoothened, frizzled class receptor): (physical object quality) smo<nv122/nv122> ZDB-PUB-100223-30
